ZFY (zinc finger protein Y-linked)
Homo sapiens, ChEA3 tissue library, urinary

Content: genes co-expressed with the factor in samples of this tissue

Co-expressed genes (300):
TPTE2P5, ENPP7P4, USP9Y, RP11-1415C14.4, RP11-1305N21.3, ANOS2P, RP11-206L10.8, RP11-497H16.7, ZNF137P, OR2C3, ZNF727, PRKY, RPS4Y1, RP4-777O23.3, CSNK1G1, MOSMO, PTEN, RP11-98J23.2, AC002429.5, NLGN4Y, TTBK2, SDHAP1, TRIOBP, KNOP1P1, NFATC3,
FBXL13, RP11-697N18.3, CCDC150P1, KDM8, RRN3P2, GS1-114I9.3, PRIM2, RP11-17M15.2, ARSLP1, ZFP90, CDYL2, RPL23AP11, ZBTB32, HSFY2, GUSBP9, CTC-295J13.3, TSSK1B, BMS1P3, AC005779.2, RP11-618P13.1, KDM5D, GHRL, TMEM260, PTCHD3P1, PIK3R6,
IFNWP19, ACYP2, USP3, RP11-1223D19.2, RP11-369J21.13, YTHDF3, AC006116.20, EIF2AK3, TAS2R12P, UBE2Q2, ANTXRLP1, OR5BK1P, RPL23AP53, AF011889.5, RP11-55J15.2, PFN1P4, GOLM2, ADAM20P1, CD99P1, ZRANB1, ENPP7P1, GPR55, RP11-236F9.2, TRGV2, ZNF518A,
AC130709.1, HCG27, TRGV1, OR52H2P, MRPL35P3, RP11-885B4.2, SPTLC1P1, UHRF2P1, PKD1L3, RAB44, RP11-402G3.5, MIPEPP3, FAM238A, PPP1R2P1, OR7E13P, GLUD1P2, RP11-98L12.2, RP11-508N22.9, RP11-382B18.5, SIGLEC22P, LGALS9DP, ZNF718, H3P4, CTD-2666L21.1, CTD-2313N18.7,
PARP4P3, PFN1P3, AC018804.6, PFN1P6, STARD5, RNASE2, RP4-614O4.11, ZNF816, RP11-403P17.5, AC131097.4, UBXN8, RP11-403I13.9, CCDC192, AC016582.2, HMGN2P35, HCG22, BMS1P4, GUCY2C, SIGLEC16, BMS1P7, GPR79P, CTD-2285G11.1, DEFB109B, RP11-402G3.3, RP11-506K19.1,
AC243587.1, HMGN2P5, BMS1P21, RP11-756A22.7, AP002884.2, RP11-474N8.9, RP11-266K4.1, RP11-295P9.13, RP11-303G3.6, DEFB109D, RP11-160C18.2, CEP164P1, RP5-937E21.8, RP11-231C14.6, PGBD4P3, IDSP1, RP11-495P10.10, AC027682.1, RP11-404P21.9, RP11-505K9.4, RNASE3, RFPL1, RP11-274B21.13, OR2A1, PRSS51,
TRBV27, HEATR4, RP11-407P15.1, AC007272.3, HMGN2P28, RP11-77K12.5, GBGT1, AC023908.1, REP15, PFN1P8, CTD-2547E10.6, XX-FW81066F1.2, LINC00674, RNASE4, CYP4F29P, RP11-586K12.13, C14orf180, RP11-353N4.5, SPDYE18, RPL13P6, SRP54-AS1, MICE, RP11-574E24.3, GOLGA8M, OR52V1P,
RP11-403I13.4, AC096579.13, RP11-472I20.5, RP11-458D21.5, BLID, VIPR2, FAM187B2P, RP11-193F5.4, RP5-1173I20.1, RP11-301M17.1, RP11-123K3.4, PHF24, RP11-73B2.6, SMURF2P1, RPL23AP34, TRGV3, TAOK1, RP11-84A14.6, CTXN2, RP11-343C2.9, TEX12, RP11-1221G12.2, GPR146, EEF1DP7, RP11-113D6.10,
RP11-12A20.11, AC090958.5, RP3-370M22.8, RP11-58C22.1, ZNF705A, XXBAC-BPG181B23.6, RP11-419C5.2, KCNK4, KCTD21, IGKJ2, MISFA, RP11-23J9.7, PPP1R2, AC093724.2, IFITM4P, RP11-157L3.6, RPS4XP16, RP11-903H12.5, RP11-529I21.2, PDXDC2P, DEFB109A, GANC, RP11-478C6.2, INHCAP, RP11-727A23.8,
MBL3P, RP11-244K5.6, RP11-119D9.4, OR5AH1P, ZNF729, SUGT1P1, RP3-465N24.5, ATE1OSP, STRIP1, AC092835.2, TRDC, RPS10P2, RPSAP41, RPL23AP51, UBE2L2, AC068279.3, RP11-81A22.5, LA16C-306E5.2, ORAI3, AC004381.8, AC213203.1, CC2D2B, RPL23AP1, VXN, CTTNBP2NL,
SYNJ2BP-COX16, FAM91A1, TRGV5, CTD-2207L17.1, KIZ, MBL1P, WASHC2FP, ABHD16A, OR7E47P, AL365273.1, RP11-848G14.2, VPS11, HCAR3, ZFP92, BMS1P12, ZNF267, RP11-672F9.1, MRPS31P4, BBOF1, RP11-605P22.1, TSTD3P, LMO7DN, TPTE2P3, RPS21P4, CCDC183,
RP11-15B24.3, TRBV11-3, TBC1D26, RCL1, PSPC1P1, TEX21P, PARGP1, RP11-727A23.1, ACKR5, GLUD1P6, SEPTIN7P6, SEC16B, RSU1P3, KRTAP5-11, CH17-13I23.3, RP1-302G2.5, AGAP10P, RP13-33H18.1, RP11-50E11.2, UTY, CYP2G1P, ZBTB45P1, RP11-69H7.2, SPAAR, CR848007.2
